Organism: Homo sapiens
Source: Harmonizome
Phenotype-causing gene mutations of human phenotypes from disease knowledgebases

LMNA (increased facial adipose tissue; An increased amount of subcutaneous fat tissue in the face. (Human Phenotype Ontology, HP_0000287))
ALPL (elevated plasma pyrophosphate; An abnormally increased diphosphate(4-) concentration in the blood. Diphosphate(4-), as ester with two phosphate groups, is also known as pyrophosphate. (Human Phenotype Ontology, HP_0011864))
ALAD, FAH, HMBS (elevated urinary delta-aminolevulinic acid; An increased concentration of 5-aminolevulinic acid (CHEBI:17549) in the urine. (Human Phenotype Ontology, HP_0003163))
EDA, EDAR, GBA1, RAI1 (everted upper lip vermilion; Inner aspect of the upper lip vermilion (normally apposing the teeth) visible in a frontal view, i.e., the presence of an everted upper lip. (Human Phenotype Ontology, HP_0010803))
LRP5 (absent anterior eye chamber)
COL2A1 (short distal phalanx of the 3rd finger; Hypoplasia (congenital reduction in size) of the distal phalanx of the third finger. (Human Phenotype Ontology, HP_0004180))
HOXA11, JAK2, MPL, RPS14 (abnormality of cells of the megakaryocyte lineage; Anomaly of megakaryocytes. (Human Phenotype Ontology, HP_0012143))
PANK2 (subcortical cerebral atrophy; Atrophy of the cerebral subcortical white and gray matter, termed subcortical atrophy, reflects loss of nerve cells in the basal ganglia or fibers in the deep white matter. (Human Phenotype Ontology, HP_0012157))
SPINT2 (secretory diarrhea; Secretory diarrhea is a diarrhea where there is an increase in the active secretion, or there is an inhibition of absorption causing little to no structural damage. The most common cause of this type of diarrhea is a cholera toxin that stimulates the secretion of anions, especially chloride ions. (Human Disease Ontology, DOID_0050129))
HNRNPDL (decreased movement range in interphalangeal joints)
FKRP (thigh hypertrophy; Muscle hypertrophy affecting the thighs. (Human Phenotype Ontology, HP_0003733))
NPC1, NPC2 (foam cells in visceral organs and cns)
B3GALT6, FLNB, LIFR (hypoplastic iliac body; Underdevelopment of the body of ilium. (Human Phenotype Ontology, HP_0008824))
CISD2, NBEAL2 (impaired collagen-induced platelet aggregation; Abnormal response to collagen or collagen-mimetics as manifested by reduced or lacking aggregation of platelets upon addition collagen or collagen-mimetics. (Human Phenotype Ontology, HP_0008320))
RECQL4 (anomalous splenoportal venous system)
COL4A5 (diffuse leiomyomatosis)
ANOS1, MKS1, PEX1, PIGA (olfactory lobe agenesis)
SMPD1 (diffuse reticular or finely nodular infiltrations)
TBX3 (short 5th toe; Underdevelopment (hypoplasia) of the fifth toe. (Human Phenotype Ontology, HP_0011917))
EIF4A3 (cleft lower alveolar ridge)
NF1, NF2, VHL (spinal cord tumor)
CAPN5 (large hyperpigmented retinal spots)
DKC1, NOP10, SEMA4A, TINF2 (increased lacrimation)
SMAD4 (stiff skin; An induration (hardening) of the skin (Human Phenotype Ontology, HP_0030053))
PLOD1 (progressive congenital scoliosis; A progressive form of scoliosis with congenital onset. (Human Phenotype Ontology, HP_0008458))
BSCL2, GARS1 (cold-induced hand cramps)
COL1A1, COL1A2, NOG, POU3F4, TFAP2A (abnormality of the middle ear ossicles; An abnormality of the middle-ear ossicles (three small bones called malleus, incus, and stapes) that are contained within the middle ear and serve to transmit sounds from the air to the fluid-filled labyrinth (cochlea). (Human Phenotype Ontology, HP_0004452))
MLH1, MSH2 (laryngeal carcinoma; A larynx cancer that has_material_basis_in epithelial cells. (Human Disease Ontology, DOID_2600))
MLPH (large clumps of pigment irregularly distributed along hair shaft)
TYR (white hair; Hypopigmented hair that appears white. (Human Phenotype Ontology, HP_0011364))

Collection: HPO Gene-Disease Associations
